# Capppa

Organism: Caenorhabditis elegans
Source: WormBase anatomy annotations

embryonic cell

Genes expressed here (4):
- R144.3 (C2H2-type domain-containing protein): WBPaper00040986
- pal-1 (Homeobox protein pal-1): WBPaper00004499
- egl-5 (Homeobox protein egl-5): WBPaper00040986
- hcp-3 (Histone H3-like centromeric protein hcp-3): uncertain, WBPaper00005281

Identifier: WBbt:0006043
Parent terms: is a embryonic cell
